Organism: Homo sapiens
Source: Alliance of Genome Resources disease annotations
Evidence codes: IAGP association of genotype and phenotype; IEA electronic annotation

Associated genes (1):
- NFU1 (NFU1 iron-sulfur cluster scaffold): implicated via orthology, IEA based on NFU1 (Sce), nfu-1 (Cel) | implicated, IAGP

Disease: multiple mitochondrial dysfunctions syndrome 1
A multiple mitochondrial dysfunctions syndrome that is characterized by weakness, respiratory failure, lack of neurologic development, lactic acidosis, and early death, and has material basis in autosomal recessive inheritance of homozygous or compound heterozygous mutation in the NFU1 iron-sulfur cluster scaffold gene on chromosome 2p13.
Identifier: DOID:0080133
Synonyms: MMDS1; NFU1 deficiency; NFU1-related condition
Parent terms: is a autosomal recessive disease; is a multiple mitochondrial dysfunctions syndrome
